Organism: Candida albicans SC5314
Source: Gene Ontology annotations
Aspect: biological process
Evidence codes: IMP mutant phenotype

Genes annotated directly (1):
- RTA3 (Rta3p): acts upstream of or within, IMP PMID:28745020

GO term: regulation of phospholipid translocation
Any process that modulates the frequency, rate or extent of the translocation, or flipping, of phospholipid molecules from one monolayer of a membrane bilayer to the opposite monolayer.
Identifier: GO:0061091
Parent terms: is a regulation of cellular component organization; is a regulation of membrane lipid distribution; is a regulation of phospholipid transport
Regulates: regulates phospholipid translocation
